GO term: amine metabolic process
Species: Candidozyma auris
Database: Gene Ontology annotations
Description: The chemical reactions and pathways involving any organic compound that is weakly basic in character and contains an amino or a substituted amino group. Amines are called primary, secondary, or tertiary according to whether one, two, or three carbon atoms are attached to the nitrogen atom.
Identifier: GO:0009308
Synonyms: amine metabolism; cellular amine metabolic process
Parent terms: is a metabolic process
Child terms with annotated genes: biogenic amine metabolic process (6); amine biosynthetic process (5); amine catabolic process (1); cytokinin metabolic process (1)
Aspect: biological process
Evidence codes: IEA electronic annotation

Genes annotated directly: acts upstream of or within, IEA (4):
CJI97_001650, CJI97_002829, B9J08_002774, B9J08_001660

Further genes annotated to more specific terms (7):
B9J08_000362, B9J08_004916, B9J08_004949, CJI97_000379, CJI97_000433, CJI97_003855, CJI97_005033
